Transcription factor: SCX (scleraxis bHLH transcription factor)
Species: Homo sapiens
Database: ChEA3 tissue library, liver
Content: genes co-expressed with the factor in samples of this tissue

Co-expressed genes (300):
PIP5K1C, FLYWCH1, MINK1, CUEDC1, MAP3K10, MAFK, HMGXB3, TLE5, LZTS2, DCTN1, AGAP3, CSNK1D, HOMER3, MROH1, ARFGAP1, GDI1, CSGALNACT1, ATF6B, ZNF579, EVI5L, ZNF213, SH3GL1, ARHGAP39, ABCC1, YKT6,
GLI4, GPRIN1, VAX2, SMPD4, PLEC, CD2BP2, PLOD3, NLGN2, CBX8, GPSM1, TAOK2, SIN3B, FHOD1, TBC1D10B, GNL1, CTB-50L17.10, MAP2K2, RPL8, ANO8, CAPNS1, DAPK3, LIMK1, LMNA, MPP3, CSNK1E,
SCAF1, U2AF2, FAM50A, FLYWCH2, WIZ, STK36, TAF6, CIZ1, HDAC7, PELP1, AP5Z1, ENTREP3, NACC1, FBXO41, RTL8C, CACTIN, FSCN2, ASPHD1, SCRIB, PHLDA3, IQCE, CAPN15, CHPF2, ATP13A1, ABL1,
MYBBP1A, MAP7D1, RAI1, TBX2, ANKRD52, KIFC2, TPD52L2, TWIST2, CCDC78, BAG6, CBARP, LRRC14, ZNF865, RHPN1, KCNF1, ZNF282, KLC2, NUMBL, GLI2, VARS1, FASTK, NLGN3, DBN1, FBRS, SIRT6,
TFE3, MTA1, GTF2IRD1, ZNF707, CLCN7, CTDNEP1, IDUA, ZBTB12, ZMYND19, APC2, PACS2, CDH24, FBXL19, CSNK1G2, PPP1R37, RNF44, KIF7, MAN1B1, TSSK5P, SETD1A, RABEP2, ANAPC2, CCDC102A, INTS1, IFT140,
NCOR2, NCDN, BTBD2, CDR2L, SYDE1, IQSEC2, PTBP1, POFUT2, PLCB3, ADGRB2, MAPK8IP3, DDA1, ZFTRAF1, PKM, CENPB, CSPG4, FKBP10, NELFB, ATXN2L, ARHGEF17, WDR90, RHOT2, ZNF251, SENP3, CACNB3,
NOC2L, SAMD4B, SNX12, NAT14, NIBAN2, TMEM184B, DHX16, NCKAP5L, FCHSD1, ANKS3, SEPTIN9, MAP4, PIEZO1, PKD1, PPP1R14B, TRIM62, PDLIM7, SLC12A9, RABL6, ANKS6, GOLGA2, CLIP2, ZNF219, GIGYF1, BOP1,
FGD1, JADE2, ANKRD13B, TNPO2, NDOR1, PDE1C, ZNF703, MPRIP, LYPD1, GSK3A, RAB35, DMPK, TRIM28, MEF2D, DNAAF5, DVL1, INPPL1, GNA12, CPSF1, AXIN1, ZBTB4, ATN1, PDE4A, SMARCD3, VPS39,
GAK, LDOC1, TRIM46, MVP, DTX3, ZNF384, UBTD1, SPINDOC, PCDHGC3, SH3BP5L, SH2B1, RANBP3, ERCC3, EHMT2, SBF1, HSF1, PLXNA3, MAPK3, BRF1, BORCS8-MEF2B, DLG5, NONO, ZMIZ2, FOXL1, ARHGDIA,
HAGHL, G6PC3, CHD3, GMEB2, SCARF2, CCAR2, NCS1, ADAMTS10, PPP1R13L, DHX38, SNAPC4, DNAJB2, E4F1, ZNF668, HES4, CUL7, ASIC3, PPP1R12C, MYO1C, GTF2F1, ANO4, SMAD3, CASTOR3P, GLIS2, SPEG,
TOR4A, CAD, DHX34, SLC52A2, ARF3, COLGALT1, MED15, FAM171A2, DRAP1, SACK1H, ELFN2, TAF1C, GNAS, CDC37, ABHD16B, SGSM2, WDR6, PLPPR2, CACNB1, PPP2R3B, FOXD1, ACIN1, FBF1, DVL3, CTBP1,
MIER2, KCTD13, SLC35F3, CHN1, LENG8, CFAP119, TRAF7, KLF14, CARM1, PLD2, PRRC2A, NPLOC4, PRAG1, BICRA, ELF4, ZNF777, PLXNA1, ZDHHC7, FXR2, TRIP10, HSD17B1P1, UPF1, ATAD3B, PIGG, KLHL17
